# IRAK4 (interleukin 1 receptor associated kinase 4)

Organism: Homo sapiens
Source: PTMsigDB
Category: kinase substrate sites from in vitro kinase-to-phosphosite screens

Substrates and sites (42):
- PAWR (pro-apoptotic WT1 regulator): S259
- TAGLN2 (transgelin 2): S94
- EEF1D (eukaryotic translation elongation factor 1 delta): T125; T129
- NUCLEOLIN (nucleolin multifunctional protein): T464
- ANXA5 (annexin A5): T111
- TPD52L2 (TPD52 like 2): S145; S152
- VIM (vimentin): S459
- PRRC2A (proline rich coiled-coil 2A): S457
- PEBP1 (phosphatidylethanolamine binding protein 1): S98
- HSPA5 (heat shock protein family A (Hsp70) member 5): S632
- ANXA1 (annexin A1): T227
- WASF2 (WASP family member 2): S442
- EIF1 (eukaryotic translation initiation factor 1): T43
- SET (SET nuclear proto-oncogene): S141; S108
- NACA (nascent polypeptide associated complex subunit alpha): S191
- PDIA6 (protein disulfide isomerase family A member 6): S227
- NUCKS1 (nuclear casein kinase and cyclin dependent kinase substrate 1): S14; T34
- YBX3 (Y-box binding protein 3): T366; T158
- PKM (pyruvate kinase M1/2): T454
- HSPB1 (heat shock protein family B (small) member 1): S83
- JPT2 (Jupiter microtubule associated homolog 2): S45
- LSM14B (LSM family member 14B): S349
- PDXDC1 (pyridoxal dependent decarboxylase domain containing 1): S630
- TPM3 (tropomyosin 3): T5; T241
- RPL8 (ribosomal protein L8): T143
- RPS28 (ribosomal protein S28): S4; S41
- PFDN2 (prefoldin subunit 2): S22
- CHMP4B (charged multivesicular body protein 4B): T103
- VCP (valosin containing protein): S3; S13
- EIF3G (eukaryotic translation initiation factor 3 subunit G): T190
- UBAP2L (ubiquitin associated protein 2 like): S247
- YBX1 (Y-box binding protein 1): S167
- HNRNPA2B1 (heterogeneous nuclear ribonucleoprotein A2/B1): T140
- SNRPA1 (small nuclear ribonucleoprotein polypeptide A'): S226
- SUMO2 (small ubiquitin like modifier 2): S28
- SART1 (spliceosome associated factor 1, recruiter of U4/U6.U5 tri-snRNP): T430
- GTF2F1 (general transcription factor IIF subunit 1): S449
- SERBP1 (SERPINE1 mRNA binding protein 1): S202; S205; S391; T388
- RPSA (ribosomal protein SA): S2
- FUBP1 (far upstream element binding protein 1): T629
- PTMA (prothymosin alpha): S9; T8; T13; T14
- CKB (creatine kinase B): S128
